Set: HP_ABNORMAL_FEMORAL_NECK_MORPHOLOGY
Species: Homo sapiens
Database: MSigDB 2026.2.Hs, Human Phenotype Ontology
Description: Abnormal femoral neck morphology. An abnormality of the femoral neck (which is the process of bone, connecting the femoral head with the femoral shaft). [https://orcid.org/0000-0002-0736-9199]
Exact source: HP:0003367

Members (169):
ABCC9, ACVR1, ADAMTSL2, AFF3, AIFM1, ARCN1, ARID1B, ATP6V0A2, ATP7A, ATRX, B3GALT6, B4GALT7, BCR, BGN, BMPR1B, BNIP1, CANT1, CBFB, CCDC47, CCN2, CCN6, CFAP410, CHD4, CHST3, COG1,
COG4, COG8, COL10A1, COL11A1, COL27A1, COL2A1, COL9A1, COL9A2, COL9A3, COMP, CRKL, CRTAP, CSGALNACT1, CTC1, DDRGK1, DLK1, DMP1, DNAJC21, DVL1, DVL3, DYM, EED, EIF2AK3, ENPP1, ERCC6,
EXOC6B, EXT1, EXT2, EXTL3, EZH2, FAM177A1, FBXO22, FEM1B, FGFR3, FKBP10, FLNA, FLNB, FN1, FUCA1, FZD2, GALNS, GJB2, GJB6, GLB1, GLI3, GNPNAT1, GNPTAB, GTF2E2, HNRNPH1, HNRNPK,
HNRNPR, HSPG2, IDUA, IFIH1, IFT140, IHH, JPH1, KCNJ8, KDELR2, KIF22, LBR, LMNA, LMX1B, LOXL3, MAN2B1, MAPK1, MATN3, MBTPS1, MEG3, MEGF8, MGAT2, MIR140, MMP13, MMP9, MTX2,
NANS, NDC1, NFIX, NGLY1, NKX3-2, NRCAM, ORC1, ORC6, OTUD5, PCNT, PCYT1A, PDE4D, PEX5, PIK3C2A, POC1A, POP1, PRG4, PRKAR1A, PTH1R, RAB23, RAB33B, RAB3GAP2, RAD21, RBM8A, RBSN,
RFC4, RMRP, RNU4ATAC, RNU6ATAC, RPL13, RPS6KA3, RSPRY1, RTL1, RUNX2, SBDS, SERPINF1, SHOX, SIL1, SLC10A7, SLC12A2, SLC13A1, SLC26A2, SLC2A10, SLC35A2, SLC35B2, SLC39A13, SLC4A10, SRP54, STXBP1, TBX4,
TCIRG1, TGFB1, TGFB3, TMEM53, TMEM67, TOMM7, TONSL, TRAPPC2, TRIP11, TRPV4, TTI1, UBE3C, UFC1, UFSP2, WDR83OS, WNK3, WNT5A, XYLT1, ZMPSTE24
